Organism: Gallus gallus
Source: Gene Ontology annotations
Aspect: cellular component
Evidence codes: IEA electronic annotation

Genes annotated directly (2):
- MSH2 (mutS homolog 2): part of, IEA
- MSH3 (mutS homolog 3): part of, IEA

GO term: MutSbeta complex
A heterodimer involved in binding to and correcting insertion/deletion mutations. In human the complex consists of two subunits, MSH2 and MSH3.
Identifier: GO:0032302
Synonyms: MSH2/MSH3 complex
Parent terms: is a mismatch repair complex; is a nuclear protein-containing complex
